Organism: Homo sapiens
Source: Gene Ontology annotations
Aspect: biological process
Further genes annotated only to more specific terms: 375
Evidence codes: IBA biological aspect of ancestor; IDA direct assay; IEA electronic annotation

Genes annotated directly (3):
- ABRACL (ABRA C-terminal like): involved in, IBA
- CNN2 (calponin 2): acts upstream of or within, IDA PMID:16236705
- MYH9 (myosin heavy chain 9): involved in, IEA

GO term: regulation of actin filament-based process
Any process that modulates the frequency, rate or extent of any cellular process that depends upon or alters the actin cytoskeleton.
Identifier: GO:0032970
Parent terms: is a regulation of cellular process
Regulates: regulates actin filament-based process
Child terms with annotated genes: regulation of actin cytoskeleton organization (334); regulation of actin filament-based movement (42); regulation of actin filament severing (2)
